# chitin catabolic process

Organism: Rattus norvegicus
Source: Gene Ontology annotations
Aspect: biological process
Evidence codes: IBA biological aspect of ancestor; IDA direct assay; IEA electronic annotation; ISO sequence orthology; ISS sequence or structural similarity

The chemical reactions and pathways resulting in the breakdown of chitin, a linear polysaccharide consisting of beta-(1->4)-linked N-acetyl-D-glucosamine residues.

Genes annotated directly (5):
- Chi3l3 (chitinase 3-like 3): involved in, IBA
- Ctbs (chitobiase): involved in, IDA PMID:2751306; IBA; IEA; ISO
- Chia (chitinase, acidic): involved in, IDA PMID:11085997; ISS; IBA; IEA; 1 more
- Chi3l1 (chitinase 3 like 1): involved in, IBA
- Chit1 (chitinase 1): involved in, IEA; ISO

Identifier: GO:0006032
Synonyms: beta-1,4-linked N-acetylglucosamine catabolic process; beta-1,4-linked N-acetylglucosamine catabolism; chitin breakdown; chitin catabolism; chitin degradation
Parent terms: is a aminoglycan catabolic process; is a chitin metabolic process; is a glucosamine-containing compound catabolic process
